Organism: Homo sapiens
Source: Harmonizome dataset Pathway Commons Protein-Protein Interactions
Set type: interacting protein
Association: protein-protein associations from low-throughput or high-throughput protein-protein interaction data
Measurement: association by data aggregation

Genes (10):
BIRC2, NECTIN2, PVR, RAC1, TNFSF12, TRAF1, TRAF2, TRAF3, TRAF5, UBC

Set: TNFRSF12A
tumor necrosis factor receptor superfamily, member 12A.  (NCBI Entrez Gene Database, 51330)
Link: http://www.ncbi.nlm.nih.gov/gene/51330
